# PD232171

Organism: Homo sapiens
Source: Probes & Drugs

Targets (11):
- DNAB: biochemical pActivity 5.59
- FFP: biochemical pActivity 4.65
- FTL (ferritin light chain): biochemical pActivity 5.4
- HSP90AA1 (heat shock protein 90 alpha family class A member 1): biochemical pActivity 5.9
- PF3D7_1443900: biochemical pActivity 5.4
- RAD51 (RAD51 recombinase): biochemical pActivity 6.64
- RORC (RAR related orphan receptor C): biochemical pActivity 5.28
- SKA: biochemical pActivity 5.98
- TGR: biochemical pActivity 5.2
- TIMM10 (translocase of inner mitochondrial membrane 10): biochemical pActivity 5.7
- TIMM23 (translocase of inner mitochondrial membrane 23): biochemical pActivity 5.96
